Blarina brevicauda: curated Gene Ontology annotations
Source: UniProt-GOA
Evidence codes: ISS sequence or structural similarity

mitochondrial inner membrane (cellular component, GO:0005743)
- MT-CYB (Cytochrome b): located in, ISS
